SPATA31G1 (Homo sapiens): relations recorded in curated interaction databases

SPATA31G1 interacts with DPPA4 (BioGRID) [PMID 26687479]; PRKN (BioGRID) [PMID 35256949]; SPRTN (BioGRID) [PMID 33567341]; UCHL1 (BioGRID) [PMID 32120844].